Organism: Mus musculus
Source: miEAA, GO Annotations indirect mature

microRNAs (16):
- mmu-miR-149-5p
- mmu-miR-297a-5p
- mmu-miR-758-3p
- mmu-miR-362-5p
- mmu-miR-124-3p
- mmu-miR-17-5p
- mmu-miR-7b-5p
- mmu-miR-181a-5p
- mmu-miR-324-3p
- mmu-miR-34b-5p
- mmu-miR-30e-5p
- mmu-miR-541-5p
- mmu-miR-223-3p
- mmu-miR-425-5p
- mmu-miR-421-3p
- mmu-miR-340-5p

microRNA set: MAP-kinase scaffold activity (GO:0005078)
